Organism: Canis lupus familiaris
Source: Gene Ontology annotations
Aspect: biological process
Evidence codes: IEA electronic annotation

Genes annotated directly (3):
- DCTN1 (dynactin subunit 1): involved in, IEA
- CHMP2B (charged multivesicular body protein 2B): involved in, IEA
- PRKAA1 (protein kinase AMP-activated catalytic subunit alpha 1): involved in, IEA

Further genes annotated to more specific terms (25):
- A0A8I3N6N7
- A0A8I3PF02
- ATP2B3 (ATPase plasma membrane Ca2+ transporting 3)
- ATP6AP1 (ATPase H+ transporting accessory protein 1)
- ATP6AP2 (ATPase H+ transporting accessory protein 2)
- ATP6V0A4 (ATPase H+ transporting V0 subunit a4)
- ATP6V0C (ATPase H+ transporting V0 subunit c)
- ATP6V0D1 (ATPase H+ transporting V0 subunit d1)
- ATP6V1A (ATPase H+ transporting V1 subunit A)
- ATP6V1B2 (ATPase H+ transporting V1 subunit B2)
- ATP6V1D (ATPase H+ transporting V1 subunit D)
- ATP6V1F (ATPase H+ transporting V1 subunit F)
- ATP6V1G1 (ATPase H+ transporting V1 subunit G1)
- ATP6V1G2 (ATPase H+ transporting V1 subunit G2)
- ATP6V1G3 (ATPase H+ transporting V1 subunit G3)
- ATP6V1H (ATPase H+ transporting V1 subunit H)
- CACNA1A (calcium voltage-gated channel subunit alpha1 A)
- CACNA1D (calcium voltage-gated channel subunit alpha1 D)
- CACNB2 (calcium voltage-gated channel auxiliary subunit beta 2)
- CALB1 (calbindin 1)
- CALB2 (calbindin 2)
- KCNH1 (potassium voltage-gated channel subfamily H member 1)
- SCGN (secretagogin, EF-hand calcium binding protein)
- SV2B (synaptic vesicle glycoprotein 2B)
- TSPOAP1 (TSPO associated protein 1)

GO term: neuron cellular homeostasis
The cellular homeostatic process that preserves a neuron in a stable, differentiated functional and structural state.
Identifier: GO:0070050
Synonyms: neuron maintenance
Parent terms: is a cellular homeostasis
Child terms with annotated genes: synaptic vesicle lumen acidification (15); regulation of presynaptic cytosolic calcium ion concentration (10)
